# ginsenoside Rg3

Organism: Homo sapiens
Source: Harmonizome dataset CTD Gene-Chemical Interactions
Set type: chemical
Association: gene-chemical associations by manual literature curation
Measurement: association by literature curation

Genes (21):
AR, BDNF, BIRC5, CASP3, CDH1, IL1B, KLK3, MMP2, NFKB1, NFKBIA, NOS2, NTRK2, PARP1, RELA, SLC6A2, SLC6A3, SMAD2, SNAI1, TGFB1, TNF, VIM

Link: http://ctdbase.org/detail.go?type=chem&acc=C097367
